Gene list: nos3
Organism: Homo sapiens
Source: Harmonizome dataset GeneRIF Biological Term Annotations
Set type: biological term
Association: gene-biological term associations from literature-supported statements describing functions of genes
Measurement: association by literature curation
nitric oxide synthase 3 (endothelial cell). Nitric oxide is a reactive free radical which acts as a biologic mediator in several processes, including neurotransmission and antimicrobial and antitumoral activities. Nitric oxide is synthesized from L-arginine by nitric oxide synthases. Variations in this gene are associated with susceptibility to coronary spasm. Multiple transcript variants encoding different isoforms have been found for this gene. [provided by RefSeq, May 2009] (NCBI Entrez Gene Database, 4846)

Genes (33):
- ACE (angiotensin I converting enzyme)
- ADRB2 (adrenoceptor beta 2)
- AGT (angiotensinogen)
- AGTR1 (angiotensin II receptor type 1)
- ASS1 (argininosuccinate synthase 1)
- BDKRB2 (bradykinin receptor B2)
- CAV1 (caveolin 1)
- CD36 (CD36 molecule (CD36 blood group))
- CETP (cholesteryl ester transfer protein)
- CYP11B2 (cytochrome P450 family 11 subfamily B member 2)
- EDN1 (endothelin 1)
- FGF2 (fibroblast growth factor 2)
- GSTP1 (glutathione S-transferase pi 1)
- GSTZ1 (glutathione S-transferase zeta 1)
- HBA1 (hemoglobin subunit alpha 1)
- IL5RA (interleukin 5 receptor subunit alpha)
- ITGA2 (integrin subunit alpha 2)
- JUN (Jun proto-oncogene, AP-1 transcription factor subunit)
- LPL (lipoprotein lipase)
- MTHFR (methylenetetrahydrofolate reductase)
- NOS1 (nitric oxide synthase 1)
- NOS2 (nitric oxide synthase 2)
- NOS3 (nitric oxide synthase 3)
- PDE5A (phosphodiesterase 5A)
- PRKCA (protein kinase C alpha)
- SERPINE1 (serpin family E member 1)
- SOD2 (superoxide dismutase 2)
- TNIP1 (TNFAIP3 interacting protein 1)
- TP53 (tumor protein p53)
- TYMS (thymidylate synthetase)
- UCP2 (uncoupling protein 2)
- VCAM1 (vascular cell adhesion molecule 1)
- VEGFA (vascular endothelial growth factor A)
